Organism: Homo sapiens
Source: Probes & Drugs

Targets (4):
- OPRD1 (opioid receptor delta 1): cellular pActivity 4.28
- OPRK1 (opioid receptor kappa 1): cellular pActivity 5.13
- OPRL1 (opioid related nociceptin receptor 1): cellular pActivity 6.36
- OPRM1 (opioid receptor mu 1): cellular pActivity 4.88

Compound: PD179489
